neuroblast differentiation (GO:0014016)
Mus musculus, miEAA, GO Annotations indirect mature

microRNAs (21):
mmu-miR-124-3p, mmu-miR-149-5p, mmu-miR-206-3p, mmu-miR-24-3p, mmu-miR-26a-5p, mmu-miR-301b-3p, mmu-miR-3100-5p, mmu-miR-3109-3p, mmu-miR-329-3p, mmu-miR-362-3p, mmu-miR-3971, mmu-miR-450b-3p, mmu-miR-466f-3p, mmu-miR-466i-3p, mmu-miR-466m-3p, mmu-miR-466o-3p, mmu-miR-5046, mmu-miR-541-5p, mmu-miR-7a-5p, mmu-miR-7b-5p, mmu-miR-9-5p
